Set: PMC7584866-12041 2020 1233 MOESM2 ESM.xlsx-116 Blood Up eQTL Fst 05-Genes
Species: Homo sapiens
Database: Enrichr library Rummagene signatures
Study: PMC7584866
Set type: gene sets mined from supplementary tables of open-access papers
Resource: https://rummagene.com/

Labelled up (52):
- FCRL3 (Fc receptor like 3)
- PAQR4 (progestin and adipoQ receptor family member 4)
- ANXA5 (annexin A5)
- CYFIP1 (cytoplasmic FMR1 interacting protein 1)
- TCN2 (transcobalamin 2)
- ANKLE1 (ankyrin repeat and LEM domain containing 1)
- ANXA2 (annexin A2)
- FLVCR2 (FLVCR choline and putative heme transporter 2)
- BABAM1 (BRISC and BRCA1 A complex member 1)
- HPR (haptoglobin-related protein)
- GRB10 (growth factor receptor bound protein 10)
- SF3B6 (splicing factor 3b subunit 6)
- KPTN (kaptin, actin binding protein)
- ASGR2 (asialoglycoprotein receptor 2)
- MS4A4A (membrane spanning 4-domains A4A)
- NAGA (alpha-N-acetylgalactosaminidase)
- FUCA2 (alpha-L-fucosidase 2)
- CENPU (centromere protein U)
- PSEN2 (presenilin 2)
- CCR2 (C-C motif chemokine receptor 2)
- MS4A4E (membrane spanning 4-domains A4E)
- CTSV (cathepsin V)
- MYOF (myoferlin)
- HDLBP (high density lipoprotein binding protein)
- PKMYT1 (protein kinase, membrane associated tyrosine/threonine 1)
- KREMEN2 (kringle containing transmembrane protein 2)
- TMTC1 (transmembrane O-mannosyltransferase targeting cadherins 1)
- ERAL1 (Era like 12S mitochondrial rRNA chaperone 1)
- MT1X (metallothionein 1X)
- SCIMP (SLP adaptor and CSK interacting membrane protein)
- CKS2 (CDC28 protein kinase regulatory subunit 2)
- CAPNS1 (calpain small subunit 1)
- RAB20 (RAB20, member RAS oncogene family)
- SLC22A16 (solute carrier family 22 member 16)
- C2 (complement C2)
- ANO7 (anoctamin 7)
- CTSL (cathepsin L)
- SLC1A5 (solute carrier family 1 member 5)
- HP (haptoglobin)
- NRG1 (neuregulin 1)
- RNASE4 (ribonuclease A family member 4)
- SLC39A11 (solute carrier family 39 member 11)
- OAS1 (2'-5'-oligoadenylate synthetase 1)
- AK2 (adenylate kinase 2)
- MT2A (metallothionein 2A)
- MTHFD2 (methylenetetrahydrofolate dehydrogenase (NADP+ dependent) 2, methenyltetrahydrofolate cyclohydrolase)
- ANXA2P2 (annexin A2 pseudogene 2)
- BIRC5 (baculoviral IAP repeat containing 5)
- PHETA2 (PH domain containing endocytic trafficking adaptor 2)
- MCM2 (minichromosome maintenance complex component 2)
- FCRL5 (Fc receptor like 5)
- F5 (coagulation factor V)
